Prostate Cancer
Homo sapiens, Harmonizome dataset DisGeNET Gene-Disease Associations

A male reproductive organ cancer that is located_in the prostate. (Human Disease Ontology, DOID_10283)

Link: https://www.disgenet.org/browser/0/1/0/C1370962
Set type: disease
Association: gene-disease associations curated from genetic association studies
Measurement: genetic association by data aggregation from genome-wide association and other genetic association studies

Genes (188):
ABCG2, ACP3, ADGRG1, AKR1C3, AKT1, AMACR, AR, ARHGAP6, ARL11, ATAT1, ATM, B3GAT1, BCAS1, BCHE, BCL2, BCL2L11, BCR, BGLAP, BGN, BLTP3A, BMI1, BRCA1, BRCA2, BRIP1, CASP8,
CAV1, CAVIN1, CBX4, CCL2, CDCA7, CDH1, CDKN1B, CENPF, CHD3, CHEK2, COL23A1, CPA4, CSF1, CSF2, CT55, CXCL8, CYP17A1, CYP19A1, CYP1A1, CYP1B1, DENND4B, DNMT3B, DOCK2, DSG2, E2F1,
EGF, EGFR, EHBP1, ELAC2, EMSY, EPHB2, ERBB2, ERBB3, ERCC1, ERG, ESR1, ESR2, ETV1, ETV4, FAM13C, FBRSL1, FECH, FOLH1, FOXA1, FSD1, FSD1L, GATA2, GATM, GLIPR1, GRPR,
GSTK1, GSTM1, GSTP1, GSTT1, HAUS6, HDAC9, HES6, HLA-DOA, HNF1B, HOXB13, HPN, IGF1R, IL10, IL6, INCENP, ITGB8, KDM2A, KIF11, KLF6, KLK15, KLK2, KLK3, KNL1, LARP4B, LGALS8,
LMNA, LZTS1, MAD1L1, MAGEA11, MAGI2, MAP2K1, MAPK1, MBD2, MBNL1, MECOM, MGLL, MLH1, MMP14, MMP16, MOB2, MSMB, MSR1, MT-ATP6, MYC, MYO9B, NBN, NKX3-1, NPEPPS, NUSAP1, ODC1,
PALB2, PAX9, PDSS2, PIK3CA, PIK3CB, PIK3CD, PIK3CG, PINX1, PITX2, PKHD1, PKNOX2, PLAG1, PON1, POU2F2, PPARGC1A, PPFIBP2, PPM1D, PPP2R2A, PROS1, PSAT1, PSMA1, PTEN, PTGS2, PTPN12, RASA1,
RASA2, RASSF3, RFX7, RGS8, RGSL1, RNASEL, RNF43, RNLS, RUNX2, SATB1, SENP1, SFRP4, SIGLEC1, SLCO6A1, SMUG1, SOD2, SOS1, SOX9, SPOP, SRD5A1, SRD5A2, SUGCT, SULT1A1, TBX21, TCF4,
TCF7L2, TERT, THOC1, TNF, TNFRSF12A, TNFSF12, TNFSF12-TNFSF13, TOR1A, TP53, TSHZ1, TTC28, VDR, ZFHX3
